Organism: Homo sapiens
Source: KEA3, Cheng.PPI library
Content: binding partners compiled by Cheng and colleagues

Interacting proteins (5):
- IRAK1 (interleukin 1 receptor associated kinase 1)
- IRAK2 (interleukin 1 receptor associated kinase 2)
- MAGED1 (MAGE family member D1)
- MRPL58 (mitochondrial ribosomal protein L58)
- RABAC1 (Rab acceptor 1)

Kinase: COQ8A (coenzyme Q8A)
